Organism: Homo sapiens
Source: Probes & Drugs

Targets (4):
- CTSL (cathepsin L): biochemical pActivity 5.78
- CTSB (cathepsin B): biochemical pActivity 5.22
- CTSS (cathepsin S): biochemical pActivity 6.21
- CTSK (cathepsin K): biochemical pActivity 10.0

Compound: PD084312
